Phenotype: normal growth on fructose carbon source
Species: Schizosaccharomyces pombe
Database: PomBase single-locus phenotype annotations
Description: A vegetative cell population growth phenotype in which cells grow normally (i.e. indistinguishably from wild type) in a medium containing fructose as the carbon source.
Identifier: FYPO:0001166
Synonyms: normal cell population growth on fructose carbon source; normal vegetative cell population growth on fructose carbon source
Parent terms: is a normal vegetative cell population growth

Genes whose perturbation gives this phenotype (2):
- hxk1 (hexokinase 1): hxk1delta (deletion, cell growth assay) PMID:8549830
- hxk2 (hexokinase 2): hxk2delta (deletion, cell growth assay) PMID:8549830
